Organism: Rattus norvegicus
Source: Rat Genome Database disease ontology annotations
Evidence codes: ISO sequence orthology

Genes annotated directly (2):
- Slc26a4 (solute carrier family 26 member 4): ISO from ClinVar PMID:10190331
- Wdr36 (WD repeat domain 36): ISO from ClinVar PMID:25741868

Further genes annotated to more specific terms (3):
Pax8, Atl1, Ttf1

Disease: thyroid malformation
Defective development of the THYROID GLAND. This concept includes thyroid agenesis (aplasia), hypoplasia, or an ectopic gland. Clinical signs usually are those of CONGENITAL HYPOTHYROIDISM.
Identifier: DOID:8433
Synonyms: Thyroid Dysgenesis
Parent terms: is a thyroid gland disease; is a Congenital Abnormalities
Child terms with annotated genes: congenital nongoitrous hypothyroidism 2 (3); Lingual Thyroids (1)
